microRNA set: stress-induced mitochondrial fusion (GO:1990046)
Species: Homo sapiens
Database: miEAA, GO Annotations indirect mature

microRNAs (13):
- hsa-miR-615-3p
- hsa-miR-423-3p
- hsa-miR-4735-5p
- hsa-miR-26b-5p
- hsa-miR-320a-3p
- hsa-miR-4775
- hsa-miR-138-2-3p
- hsa-miR-1207-5p
- hsa-miR-31-5p
- hsa-miR-187-3p
- hsa-miR-590-3p
- hsa-miR-4482-3p
- hsa-miR-7159-3p
